Organism: Homo sapiens
Source: DSigDB
Evidence: kinase inhibitor profiling, GSK panel

Targets (6):
- AURKC (aurora kinase C): 14.32% of control activity at 1uM
- KIT (KIT proto-oncogene, receptor tyrosine kinase): 9.14% of control activity at 1uM
- MAP4K4 (mitogen-activated protein kinase kinase kinase kinase 4): 11.68% of control activity at 1uM
- MINK1 (misshapen like kinase 1): 14.7% of control activity at 1uM
- NTRK3 (neurotrophic receptor tyrosine kinase 3): 12.91% of control activity at 1uM
- PDGFRA (platelet derived growth factor receptor alpha): 4.26% of control activity at 1uM

Compound: GW335962X
